Gene list: hsa-miR-4424
Species: Homo sapiens
Database: Harmonizome dataset TargetScan Predicted Conserved microRNA Targets
Link: http://www.targetscan.org/cgi-bin/targetscan/vert_70/targetscan.cgi?mirg=hsa-miR-4424
Set type: microRNA
Association: target gene-microRNA associations predicted using conserved miRNA seed sequences
Measurement: association by computational motif search

Genes (259):
CPEB4, CREB5, GUCY2C, WAPL, GNPDA2, ATP2B1, NPAT, YME1L1, GATAD2B, TFDP1, CTLA4, TBX2, MDFIC, CHRDL1, RABEP1, DIP2B, PHAF1, NR2C2, SPRED1, CFHR5, BTBD1, BRCC3, STARD3NL, C5orf22, PAQR3,
PARP14, SLC1A1, TAF4, OPRK1, STK4, CACNA1A, POLG, ERBIN, C1orf115, UBXN4, NDRG3, SEC61A2, CALCR, FOXJ3, EBF1, CDK1, CYB5R4, AGPAT3, TAB3, FSHB, CCDC50, PYCR2, PDGFRB, GRIA1, INPP4B,
SNX13, PROSER1, XPO5, EXTL3, AFF4, UBE2O, IRF2, FOXRED1, C11orf96, DIO1, ATP2A3, NFIA, RTKN2, AP1S3, FAM91A1, KATNIP, SEPTIN11, ACER2, YTHDF3, CBLN4, ANGPTL1, ASXL1, PBX3, LRRC8E, ATP6V1C1,
CPEB2, DELEC1, EPN2, MAML3, RPS6KA3, RBM4, TRIM27, SERINC5, GABPA, ZHX2, GABRA4, CCNJ, IER2, PIK3C2A, COPZ2, SMIM15, POU2F3, FASLG, GNAI3, HTR7, ZNF706, GRB2, NIPBL, XPO1, NFASC,
TFAP2A, VCAN, HMGXB4, GIGYF1, ABHD8, SLC39A14, ABHD4, SOX10, CAND2, CPT2, RAB3GAP1, ATP8B4, SATB2, ICE1, TMEM87A, GCH1, MN1, FOXP1, PFN2, CCDC88A, KMT2A, PPP2R2A, TENM4, TMBIM6, ACTR1A,
ARF3, SGCD, UQCC1, NPTX1, MAP3K1, AASS, IRS1, CSNK1A1, ROBO2, YWHAH-AS1, PTGS2, GLUL, PPP3R1, SEMA6A, PCDHA2, PCDHA5, PCDHAC1, ZFHX4, PCDHA8, PCDHA12, PCDHA9, PCDHA6, PCDHA10, PCDHAC2, PCDHA1,
PLP1, PCDHA3, PCDHA7, PCDHA13, PCDHA11, PCDHA4, KCMF1, GPR180, SV2B, NOS1AP, SHISA6, PAX7, PURA, ADAMTSL1, CSNK2A1, ANKRD12, C14orf119, P2RX7, HIVEP2, TBC1D12, DDX3X, ZBED4, CBX1, MAML1, PATJ,
TRDN, STK10, CDC27, NACC2, TET1, KMT2D, TLCD2, ZNF362, ARHGEF7, IGDCC4, EI24, PGCKA1, LRRC59, PITPNM2, CYTH3, HUWE1, VTA1, SOX4, CLIC5, ERG, PPARA, TP53RK, MYRF, TBC1D15, ATXN10,
FSD1, POU6F1, BACH2, CCDC6, GATA2, CREB1, PTPRB, VHL, LINC03040, ADD1, PIGK, RPA1, HNRNPU, MED22, SORCS3, SEMA3A, GSK3B, ZFYVE16, GREM1, SLC24A4, UBE2G1, MSI1, TLCD5, EDNRB, ADIPOQ,
ZNF322, PDP2, BAZ2A, PDE10A, RAB3B, RUBCN, ZBTB39, KDM5A, PLAGL2, AGPS, EFCAB14, CNNM1, SRSF1, NUFIP2, TMCC1, TRPS1, PLXNA2, TRMT9B, FAM120C, SEMA6C, RASL10B, LCOR, CACNA1E, SLAIN2, CELF1,
MRE11, SPECC1L, VMA21, DENND11, RC3H1, KIF3B, RLIM, METTL8, ZNF275
